Organism: Homo sapiens
Source: Harmonizome dataset HMDB Metabolites of Enzymes
Set type: metabolite
Association: protein-metabolite associations by manual literature curation
Measurement: association by literature curation

Genes (34):
- APOA1 (apolipoprotein A1)
- APOA4 (apolipoprotein A4)
- APOA5 (apolipoprotein A5)
- APOB (apolipoprotein B)
- APOC3 (apolipoprotein C3)
- APOE (apolipoprotein E)
- CD36 (CD36 molecule (CD36 blood group))
- CEL (carboxyl ester lipase)
- CES1 (carboxylesterase 1)
- CETP (cholesteryl ester transfer protein)
- CPT1A (carnitine palmitoyltransferase 1A)
- CPT1B (carnitine palmitoyltransferase 1B)
- CPT2 (carnitine palmitoyltransferase 2)
- DGAT1 (diacylglycerol O-acyltransferase 1)
- DGAT2 (diacylglycerol O-acyltransferase 2)
- LIPA (lipase A, lysosomal acid type)
- LIPC (lipase C, hepatic type)
- LIPE (lipase E, hormone sensitive type)
- LIPF (lipase F, gastric type)
- LIPG (lipase G, endothelial type)
- LPL (lipoprotein lipase)
- MGLL (monoglyceride lipase)
- MOGAT1 (monoacylglycerol O-acyltransferase 1)
- MOGAT2 (monoacylglycerol O-acyltransferase 2)
- MOGAT3 (monoacylglycerol O-acyltransferase 3)
- MTTP (microsomal triglyceride transfer protein)
- P4HB (prolyl 4-hydroxylase subunit beta)
- PLB1 (phospholipase B1)
- PNLIP (pancreatic lipase)
- PNLIPRP1 (pancreatic lipase related protein 1)
- PNLIPRP2 (pancreatic lipase related protein 2 (gene/pseudogene))
- PNPLA3 (patatin like domain 3, 1-acylglycerol-3-phosphate O-acyltransferase)
- PNPLA4 (patatin like domain 4, phospholipase and triacylglycerol lipase)
- SLC27A1 (solute carrier family 27 member 1)

Gene set: TG(22:4(7Z,10Z,13Z,16Z)/20:4(8Z,11Z,14Z,17Z)/22:6(4Z,7Z,10Z,13Z,16Z,19Z))
Link: http://www.hmdb.ca/metabolites/HMDB54872
